# Pituitary-Dependent Cushing'S Disease

Organism: Homo sapiens
Source: Harmonizome dataset DisGeNET Gene-Disease Associations
Set type: disease
Association: gene-disease associations curated from genetic association studies
Measurement: genetic association by data aggregation from genome-wide association and other genetic association studies

Genes (109):
ABL1, AGRP, AIP, APOA1, APOB, ARHGAP24, AVPR1B, BCL2, BGLAP, BMP4, BRAF, BRD2, CABLES1, CCND1, CD14, CD274, CDH23, CDKN1B, CDKN2A, CHEK2, CIB1, CIRBP, CNTN3, COX8A, CRH,
CRHBP, CRHR1, CRISP2, CYP11B1, DICER1, DRD2, E2F1, EGF, EGFR, EPHB2, FGFR4, GBA3, GH1, GHR, GHRL, GHSR, GIP, GNAI2, GNAS, HDAC2, HSD11B1, HSD11B2, HSF1, HSP90AA1, IGF1,
IL1B, IL6, KLK3, KRT5, LIFR, LINC02210-CRHR1, LPXN, MAP2K7, MAPK1, MC2R, MED7, MEN1, MGMT, MOCOS, MSH2, NDUFA2, NEUROD1, NR2C2, NR3C1, NR4A1, PAX7, PCNA, PCSK1, PCSK2, POMC,
POU1F1, PPARA, PPARG, PRKACA, PRKAR1A, PRL, PRSS55, SCG5, SERPINA6, SERPINB2, SERPINE1, SFRP2, SLC20A1, SLC8A1, SMARCA4, SMCP, SMS, SMUG1, SP1, SPZ1, SST, SSTR1, SSTR2, SSTR5, STAT3,
TBX19, THBS1, TP53, TP73, USP48, USP8, VDR, VIM, ZC4H2

Link: https://www.disgenet.org/browser/0/1/0/C0221406
